GO term: positive regulation of defense response
Species: Xenopus tropicalis
Database: Gene Ontology annotations
Description: Any process that activates or increases the frequency, rate or extent of a defense response.
Identifier: GO:0031349
Synonyms: up regulation of defense response; up-regulation of defense response; upregulation of defense response
Parent terms: is a regulation of defense response; is a positive regulation of response to stimulus
Regulates: positively regulates defense response
Child terms with annotated genes: positive regulation of antimicrobial humoral response (3); positive regulation of innate immune response (112); positive regulation of inflammatory response (3)
Aspect: biological process
Evidence codes: IEA electronic annotation

Genes annotated directly (3):
- LOC100490663 (receptor-interacting serine/threonine-protein kinase 2): acts upstream of or within, IEA
- ripk1 (receptor interacting serine/threonine kinase 1): acts upstream of or within, IEA
- ripk2 (receptor interacting serine/threonine kinase 2): acts upstream of or within, IEA

Further genes annotated to more specific terms (117):
tlr13, LOC116411055, LOC108648783, rasgrp1, LOC116409444, myd88, LOC100488231, armh1, LOC116408205, dhx58, LOC116411521, LOC100495147, acod1, LOC116409445, tirap, crtam, traf3, LOC116410896, XB5889249, lats2, tlr21, LOC116406954, LOC108645259, LOC116410505, sting1,
cgas, LOC116406494, LOC116409470, ecsit, tlr2, LOC101730673, LOC105945805, LOC116410507, tlr14.3, akirin2, cadm1, tlr1, LOC116411112, LOC116407632, LOC116407934, LOC116407562, tbk1, LOC100498493, LOC101732196, mavs, tlr6, il16, tlr22, LOC101730707, LOC101733659,
tlr9, LOC116408366, LOC116410477, LOC100491693, LOC116410508, ttc1, unc93b1, LOC100490602, LOC108644487, MGC147231, xiap, rasgrp4, LOC100488592, LOC116409443, LOC100495962, acod1la, LOC116407075, rigi, ifih1, LOC116410520, LOC100495326, LOC100487218, LOC100498266, traf3ip3, ccdc134,
LOC116407952, setd4, parp9, LOC116407615, LOC116408363, LOC101732841, tlr5, LOC100487921, acod1lb, nlrp1, nlrc5, tlr8, LOC100487973, ticam1, zdhhc5, lrrc19, brcc3, ikbke, LOC108645586, LOC108645355, LOC100485358, LOC116410509, wdfy1, alpk1, LOC116411056,
tlr7, LOC116410487, LOC100490809, tlr14.2, LOC105945919, LOC116410870, zbp1, nod1, LOC116410504, LOC100485927, LOC101734126, LOC116407978, tnip2, nek7, XB5957862, tifa, ncr3
